Set: clustering of voltage-gated sodium channels
Species: Homo sapiens
Database: Harmonizome dataset GO Biological Process Annotations
Description: The process in which voltage-gated sodium channels become localized together in high densities. In animals, nodes of Ranvier differ dramatically from internodal axonal regions in very high densities of voltage-dependent sodium (Nav) channels responsible for the rapid, inward ionic currents that produce membrane depolarization. (Gene Ontology, GO_0045162)
Link: http://amigo.geneontology.org/amigo/term/GO:0045162
Set type: biological process
Association: gene-biological process associations from curated gene annotations
Measurement: association by literature curation

Genes (7):
AGRN, GLDN, MYOC, NFASC, NRCAM, SCLT1, SPTBN4
